GO term: plasma membrane tubulation
Species: Aspergillus nidulans FGSC A4
Database: Gene Ontology annotations
Description: A membrane tubulation process occurring in a plasma membrane.
Identifier: GO:0097320
Parent terms: is a plasma membrane organization
Aspect: biological process
Evidence codes: IBA biological aspect of ancestor

Genes annotated directly (3):
- ANIA_02516 (amphiphysin): involved in, IBA
- ANIA_07760 (BAR and SH3 domain-containing protein): involved in, IBA
- ANIA_08831 (amphiphysin-like protein RVS161): involved in, IBA
